# adult heart development

Organism: Gallus gallus
Source: Gene Ontology annotations
Aspect: biological process
Evidence codes: IBA biological aspect of ancestor; IEA electronic annotation

The process whose specific outcome is the progression of the adult heart over time, from its formation to the mature structure.

Genes annotated directly (1):
- MYH7 (myosin, heavy chain 7, cardiac muscle, beta): involved in, IBA; IEA

Genes annotated directly: involved in, IEA (5):
- BMP10 (bone morphogenetic protein 10)
- HAND2 (heart and neural crest derivatives expressed 2)
- MEF2D (myocyte enhancer factor 2D)
- NKX2-5 (NK2 homeobox 5)
- TCAP (titin-cap)

Identifier: GO:0007512
Parent terms: is a heart development
